Relations of Homo sapiens CFTR in curated interaction databases, through Pathway Commons (part 4 of 5)

CFTR interacts with PHGDH (IntAct/BioGRID) [PMID 26618866, 31324722, 36012204]; PHLDB1 (IntAct) [PMID 36012204]; PI4K2A (IntAct) [PMID 36012204]; PI4KA (IntAct) [PMID 26618866, 36012204]; PICALM (IntAct) [PMID 26618866, 31324722, 36012204]; PIGK (IntAct) [PMID 36012204]; PIGS (IntAct) [PMID 26618866, 36012204]; PIGT (IntAct) [PMID 36012204]; PIGU (IntAct) [PMID 26618866]; PIH1D1 (IntAct) [PMID 36012204]; PIK3C2A (IntAct) [PMID 36012204]; PIK3R1 (IntAct) [PMID 36012204]; PIK3R2 (IntAct) [PMID 36012204]; PIK3R5 (IntAct) [PMID 35156780]; PIKFYVE (IntAct) [PMID 36012204]; PIP4K2A (IntAct) [PMID 36012204]; PIP4K2B (IntAct) [PMID 36012204]; PIP4K2C (IntAct) [PMID 36012204]; PIP5K1A (IntAct) [PMID 36012204]; PIPSL (IntAct) [PMID 36012204]; PISD (IntAct) [PMID 35156780]; PITPNB (IntAct) [PMID 36012204]; PITRM1 (IntAct) [PMID 36012204]; PJA1 (IntAct) [PMID 36012204]; PJA2 (IntAct/BioGRID) [PMID 26618866, 36012204].
CFTR interacts with PKD1 (BioGRID) [PMID 17110338]; PKM (IntAct/BioGRID) [PMID 26618866, 29924966, 36012204]; PKN1 (IntAct) [PMID 36012204]; PKN2 (IntAct) [PMID 36012204]; PKP1 (IntAct) [PMID 26618866]; PKP2 (IntAct) [PMID 29924966, 36012204]; PKP3 (IntAct) [PMID 29924966]; PKP4 (IntAct) [PMID 36012204]; PLA2G4A (IntAct) [PMID 36012204]; PLAA (IntAct) [PMID 36012204]; PLCB3 (IntAct) [PMID 36012204]; PLCD3 (IntAct) [PMID 29924966, 36012204]; PLCG1 (IntAct) [PMID 36012204]; PLD2 (IntAct) [PMID 17110338]; PLD3 (IntAct/BioGRID) [PMID 26618866, 36012204]; PLEC (IntAct/BioGRID) [PMID 26618866, 29924966, 36012204]; PLEKHA5 (IntAct) [PMID 36012204]; PLEKHA6 (IntAct/BioGRID) [PMID 17110338]; PLEKHA7 (IntAct) [PMID 36012204]; PLEKHB2 (IntAct) [PMID 35156780]; PLEKHG3 (IntAct) [PMID 29924966, 36012204]; PLIN3 (IntAct) [PMID 36012204]; PLK1 (IntAct) [PMID 36012204]; PLOD1 (IntAct) [PMID 36012204]; PLOD2 (IntAct) [PMID 26618866].
CFTR interacts with PLOD3 (IntAct) [PMID 31324722]; PLPP6 (IntAct) [PMID 26618866]; PLS1 (IntAct) [PMID 36012204]; PLS3 (IntAct) [PMID 26618866, 29924966, 36012204]; PLSCR1 (IntAct) [PMID 36012204]; PLXNA1 (IntAct) [PMID 36012204]; PLXNB2 (IntAct) [PMID 36012204]; PMM2 (IntAct) [PMID 36012204]; PMPCA (IntAct) [PMID 36012204]; PMPCB (IntAct) [PMID 36012204]; PNISR (IntAct) [PMID 26618866]; PNMA1 (IntAct) [PMID 35156780]; PNN (IntAct) [PMID 26618866]; PNO1 (IntAct) [PMID 36012204]; PNP (IntAct) [PMID 35156780]; PODXL (IntAct) [PMID 36012204]; PODXL2 (IntAct) [PMID 36012204]; POF1B (IntAct/BioGRID) [PMID 26618866]; POGLUT3 (IntAct) [PMID 35156780]; POGZ (IntAct) [PMID 26618866]; POLD1 (IntAct) [PMID 36012204]; POLDIP2 (IntAct) [PMID 36012204]; POLE (IntAct) [PMID 35156780]; POLR1C (IntAct) [PMID 36012204]; POLR1F (IntAct) [PMID 35156780].
CFTR interacts with POLR2A (IntAct) [PMID 36012204]; POLR2B (IntAct) [PMID 36012204]; POLR2C (IntAct) [PMID 36012204]; POLR2E (IntAct/BioGRID) [PMID 26618866]; POLR2H (IntAct) [PMID 36012204]; POLRMT (IntAct) [PMID 36012204]; POM121C (IntAct) [PMID 36012204]; POR (IntAct) [PMID 36012204]; POTEF (IntAct) [PMID 31324722]; POTEJ (IntAct) [PMID 29924966, 31324722]; POU5F1 (IntAct) [PMID 35156780]; PPA1 (IntAct/BioGRID) [PMID 26618866, 29924966, 36012204]; PPA2 (IntAct) [PMID 36012204]; PPAT (IntAct) [PMID 36012204]; PPFIA1 (IntAct) [PMID 36012204]; PPFIBP1 (IntAct) [PMID 36012204]; PPIA (IntAct) [PMID 29924966, 36012204]; PPIB (IntAct/BioGRID) [PMID 17110338, 31324722, 36012204]; PPID (IntAct) [PMID 36012204]; PPIL1 (IntAct) [PMID 36012204]; PPL (IntAct) [PMID 26618866]; PPM1F (IntAct) [PMID 36012204]; PPM1G (IntAct) [PMID 36012204]; PPME1 (IntAct) [PMID 36012204]; PPP1CA (IntAct) [PMID 31324722, 36012204].
CFTR interacts with PPP1CB (IntAct) [PMID 36012204]; PPP1CC (IntAct) [PMID 36012204]; PPP1R12A (IntAct/BioGRID) [PMID 26618866, 29924966, 36012204]; PPP1R12C (IntAct) [PMID 31324722, 36012204]; PPP1R13L (IntAct) [PMID 31324722]; PPP1R15B (IntAct) [PMID 36012204]; PPP1R18 (IntAct) [PMID 36012204]; PPP1R2 (IntAct) [PMID 36012204]; PPP1R21 (IntAct) [PMID 35156780]; PPP1R9A (IntAct) [PMID 36012204]; PPP1R9B (IntAct) [PMID 36012204]; PPP2CA (IntAct/BioGRID) [PMID 17110338, 26618866]; PPP2CB (IntAct/BioGRID) [PMID 17110338, 26618866, 36012204]; PPP2R1A (IntAct/BioGRID) [PMID 15936019, 17110338, 26618866, 29924966, 31324722, 36012204]; PPP2R1B (IntAct/BioGRID/HPRD) [PMID 15936019, 17110338, 26618866]; PPP2R2A (IntAct/BioGRID) [PMID 17110338, 26618866, 29924966, 36012204]; PPP2R2B (IntAct/BioGRID) [PMID 17110338, 26618866]; PPP2R2D (IntAct/BioGRID) [PMID 26618866]; PPP2R5D (IntAct) [PMID 36012204]; PPP3CA (IntAct) [PMID 26618866, 31324722, 36012204]; PPP5C (IntAct) [PMID 36012204]; PPP6C (IntAct) [PMID 26618866, 36012204]; PPP6R1 (IntAct) [PMID 26618866, 36012204]; PPP6R3 (IntAct/BioGRID) [PMID 26618866, 36012204]; PRAF2 (IntAct) [PMID 35156780].
CFTR interacts with PRC1 (IntAct) [PMID 36012204]; PRDM1 (IntAct) [PMID 35156780]; PRDM4 (IntAct) [PMID 35156780]; PRDX1 (IntAct/BioGRID) [PMID 26618866, 29924966, 31324722, 36012204]; PRDX2 (IntAct/BioGRID) [PMID 26618866, 29924966, 31324722, 36012204]; PRDX3 (IntAct) [PMID 26618866, 29924966, 36012204]; PRDX4 (IntAct) [PMID 29924966, 36012204]; PRDX5 (IntAct) [PMID 36012204]; PRDX6 (IntAct/BioGRID) [PMID 26618866, 29924966, 31324722, 36012204]; PREB (IntAct) [PMID 36012204]; PRIM1 (IntAct) [PMID 36012204]; PRKAA1 (IntAct/BioGRID/HPRD) [PMID 10862786, 20861072, 31324722, 36012204]; PRKAA2 (IntAct) [PMID 36012204]; PRKAB1 (IntAct) [PMID 36012204]; PRKACA (IntAct/BioGRID/HPRD) [PMID 1377674, 17272822, 36012204]; PRKAG1 (IntAct) [PMID 27092946, 36012204]; PRKAR1A (IntAct) [PMID 36012204]; PRKAR2A (BIND/IntAct/HPRD) [PMID 10799517, 31324722, 36012204]; PRKCA (IntAct/HPRD) [PMID 1377674, 36012204]; PRKCE (BioGRID/HPRD) [PMID 11956211]; PRKCI (IntAct) [PMID 36012204]; PRKCSH (IntAct/BioGRID) [PMID 26618866, 36012204]; PRKD1 (IntAct) [PMID 36012204]; PRKD2 (IntAct) [PMID 26618866]; PRKDC (IntAct/BioGRID) [PMID 17110338, 26618866, 29924966, 36012204].
CFTR interacts with PRKG1 (HPRD) [PMID 1377674]; PRKN (BioGRID) [PMID 35256949]; PRMT1 (IntAct) [PMID 31324722, 36012204]; PRMT3 (IntAct) [PMID 36012204]; PRMT5 (IntAct) [PMID 36012204]; PRNP (IntAct) [PMID 29924966]; PROKR1 (IntAct) [PMID 35156780]; PRORP (IntAct) [PMID 36012204]; PRPF19 (IntAct) [PMID 31324722]; PRPF31 (IntAct) [PMID 36012204]; PRPF39 (IntAct/BioGRID) [PMID 26618866]; PRPF4 (IntAct) [PMID 36012204]; PRPF40A (IntAct) [PMID 36012204]; PRPF6 (IntAct) [PMID 36012204]; PRPF8 (IntAct) [PMID 36012204]; PRPS1 (IntAct) [PMID 36012204]; PRPSAP1 (IntAct) [PMID 36012204]; PRPSAP2 (IntAct) [PMID 36012204]; PRRC1 (IntAct) [PMID 36012204]; PRRC2A (IntAct) [PMID 36012204]; PRRC2B (IntAct) [PMID 36012204]; PRRC2C (IntAct/BioGRID) [PMID 26618866, 36012204]; PRSS1 (IntAct) [PMID 36012204]; PRSS3P2 (IntAct) [PMID 31324722]; PRSS45P (IntAct) [PMID 35156780].
CFTR interacts with PSAP (IntAct/BioGRID) [PMID 17110338]; PSAT1 (IntAct) [PMID 36012204]; PSEN1 (IntAct) [PMID 26618866, 36012204]; PSMA1 (IntAct/BioGRID) [PMID 26618866]; PSMA2 (IntAct/BioGRID) [PMID 26618866]; PSMA3 (IntAct/BioGRID) [PMID 16390870, 26618866]; PSMA4 (IntAct/BioGRID) [PMID 26618866, 36012204]; PSMA5 (IntAct/BioGRID) [PMID 26618866, 36012204]; PSMA6 (IntAct/BioGRID) [PMID 26618866, 29924966, 36012204]; PSMA7 (IntAct/BioGRID) [PMID 26618866, 36012204]; PSMA8 (IntAct/BioGRID) [PMID 26618866]; PSMB1 (IntAct/BioGRID) [PMID 17110338, 26618866, 36012204]; PSMB2 (IntAct/BioGRID) [PMID 26618866, 36012204]; PSMB3 (IntAct/BioGRID) [PMID 17110338, 26618866]; PSMB4 (IntAct/BioGRID) [PMID 17110338, 26618866]; PSMB5 (IntAct/BioGRID) [PMID 26618866]; PSMB6 (IntAct) [PMID 31324722, 36012204]; PSMB8 (IntAct/BioGRID) [PMID 26618866]; PSMC1 (IntAct) [PMID 29924966, 31324722, 36012204]; PSMC2 (IntAct/BioGRID) [PMID 26618866, 31324722, 36012204]; PSMC3 (IntAct/BioGRID) [PMID 26618866, 31324722, 36012204]; PSMC4 (IntAct/BioGRID) [PMID 17110338, 26618866, 29924966, 36012204]; PSMC5 (IntAct/BioGRID) [PMID 26618866, 36012204]; PSMC6 (IntAct/BioGRID) [PMID 26618866, 36012204]; PSMD1 (IntAct/BioGRID) [PMID 26618866, 36012204].
CFTR interacts with PSMD10 (IntAct) [PMID 36012204]; PSMD11 (IntAct/BioGRID) [PMID 17110338, 26618866, 36012204]; PSMD12 (IntAct/BioGRID) [PMID 26618866, 29924966, 36012204]; PSMD13 (IntAct) [PMID 26618866, 36012204]; PSMD14 (IntAct/BioGRID) [PMID 26618866, 36012204]; PSMD2 (IntAct/BioGRID) [PMID 17110338, 29924966, 31324722, 36012204]; PSMD3 (IntAct/BioGRID) [PMID 26618866, 36012204]; PSMD4 (IntAct/BioGRID) [PMID 26618866, 35156780, 36012204]; PSMD6 (IntAct) [PMID 26618866, 36012204]; PSMD7 (IntAct/BioGRID) [PMID 26618866, 31324722]; PSMD8 (IntAct/BioGRID) [PMID 26618866, 36012204]; PSME1 (IntAct) [PMID 26618866, 36012204]; PSME2 (IntAct/BioGRID) [PMID 17110338, 26618866, 29924966, 36012204]; PSPC1 (IntAct) [PMID 36012204]; PSTPIP2 (IntAct) [PMID 36012204]; PTBP1 (IntAct) [PMID 29924966, 31324722, 36012204]; PTCD1 (IntAct) [PMID 35156780, 36012204]; PTCD3 (IntAct/BioGRID) [PMID 26618866, 36012204]; PTGES (IntAct/BioGRID) [PMID 26618866]; PTGES3 (IntAct/BioGRID) [PMID 17110338, 29924966, 36012204]; PTGES3L-AARSD1 (IntAct) [PMID 35156780]; PTGS2 (IntAct) [PMID 26618866]; PTK2 (IntAct) [PMID 29924966, 36012204]; PTMA (IntAct/BioGRID) [PMID 26618866]; PTPMT1 (IntAct) [PMID 36012204].
CFTR interacts with PTPN1 (IntAct) [PMID 26618866, 31324722, 36012204]; PTPN11 (IntAct) [PMID 36012204]; PTPN13 (IntAct) [PMID 36012204]; PTPN23 (IntAct) [PMID 36012204]; PTPRF (IntAct) [PMID 36012204]; PTPRG (IntAct) [PMID 36012204]; PTPRJ (IntAct) [PMID 36012204]; PTRH2 (IntAct) [PMID 36012204]; PTTG1 (IntAct) [PMID 35156780]; PUF60 (IntAct) [PMID 36012204]; PUM1 (IntAct) [PMID 36012204]; PUM3 (IntAct) [PMID 36012204]; PURA (IntAct) [PMID 31324722, 36012204]; PURB (IntAct/BioGRID) [PMID 26618866, 36012204]; PUS1 (IntAct) [PMID 36012204]; PVR (IntAct) [PMID 36012204]; PVRIG (IntAct) [PMID 35156780]; PWP1 (IntAct) [PMID 36012204]; PWP2 (IntAct) [PMID 36012204]; PXDN (IntAct/BioGRID) [PMID 26618866]; PXN (IntAct) [PMID 26618866, 29924966, 31324722, 36012204]; PYCR1 (IntAct) [PMID 36012204]; PYCR2 (IntAct) [PMID 36012204]; PYCR3 (IntAct) [PMID 36012204]; PYGB (IntAct/BioGRID) [PMID 26618866, 36012204].
CFTR interacts with PYGL (IntAct/BioGRID) [PMID 26618866, 36012204]; PYM1 (IntAct) [PMID 36012204]; PYROXD1 (IntAct) [PMID 35156780]; PZP (IntAct/BioGRID) [PMID 26618866]; QARS1 (IntAct/BioGRID) [PMID 26618866, 29924966, 31324722, 36012204]; QPCT (IntAct/BioGRID) [PMID 26618866]; QSOX2 (IntAct) [PMID 26618866]; R3HDM1 (IntAct) [PMID 36012204]; RAB10 (IntAct) [PMID 36012204]; RAB11A (IntAct/BioGRID) [PMID 19398555, 21455491]; RAB11B (IntAct) [PMID 36012204]; RAB11FIP1 (IntAct) [PMID 36012204]; RAB11FIP2 (IntAct) [PMID 36012204]; RAB11FIP5 (IntAct) [PMID 36012204]; RAB13 (IntAct) [PMID 36012204]; RAB14 (IntAct/BioGRID) [PMID 26618866, 29924966, 36012204]; RAB15 (IntAct) [PMID 31324722]; RAB18 (IntAct/BioGRID) [PMID 26618866, 36012204]; RAB1A (IntAct) [PMID 36012204]; RAB1B (IntAct) [PMID 36012204]; RAB21 (IntAct) [PMID 36012204]; RAB23 (IntAct) [PMID 36012204]; RAB29 (IntAct) [PMID 36012204]; RAB2A (IntAct) [PMID 36012204]; RAB32 (IntAct) [PMID 29924966].
CFTR interacts with RAB33B (IntAct) [PMID 36012204]; RAB35 (IntAct) [PMID 36012204]; RAB3B (IntAct/BioGRID) [PMID 26618866]; RAB3D (IntAct) [PMID 36012204]; RAB3GAP1 (IntAct) [PMID 36012204]; RAB3GAP2 (IntAct/BioGRID) [PMID 26618866, 36012204]; RAB4A (IntAct) [PMID 36012204]; RAB5A (IntAct/BioGRID) [PMID 19398555, 21455491, 26618866, 36012204]; RAB5B (IntAct/BioGRID) [PMID 26618866, 36012204]; RAB5C (IntAct/BioGRID) [PMID 26618866, 36012204]; RAB5IF (IntAct) [PMID 26618866]; RAB6A (IntAct) [PMID 36012204]; RAB6B (IntAct) [PMID 36012204]; RAB6D (IntAct) [PMID 36012204]; RAB7A (IntAct) [PMID 21455491, 36012204]; RAB8A (IntAct) [PMID 36012204]; RAB9A (IntAct) [PMID 36012204]; RABEP1 (IntAct) [PMID 36012204]; RABGAP1 (IntAct) [PMID 36012204]; RABGAP1L (IntAct) [PMID 36012204]; RABGEF1 (IntAct) [PMID 36012204]; RABL3 (IntAct) [PMID 36012204]; RABL6 (IntAct) [PMID 36012204]; RAC1 (IntAct) [PMID 29924966, 31324722, 36012204]; RAC2 (IntAct/BioGRID) [PMID 26618866].
CFTR interacts with RAC3 (IntAct) [PMID 36012204]; RACGAP1 (IntAct) [PMID 36012204]; RACK1 (IntAct/BioGRID) [PMID 17110338, 26618866, 29924966, 36012204]; RAD21 (IntAct) [PMID 36012204]; RAD23B (IntAct) [PMID 29924966, 36012204]; RAD50 (IntAct) [PMID 36012204]; RAI14 (IntAct) [PMID 29924966, 36012204]; RALA (IntAct) [PMID 29924966, 36012204]; RALB (IntAct) [PMID 36012204]; RALGAPB (IntAct) [PMID 36012204]; RALY (IntAct) [PMID 29924966, 31324722, 36012204]; RAN (IntAct/BioGRID) [PMID 17110338, 29924966, 31324722, 36012204]; RANBP1 (IntAct/BioGRID) [PMID 17110338, 26618866, 36012204]; RANBP2 (IntAct/BioGRID) [PMID 26618866, 36012204]; RANBP3 (IntAct) [PMID 36012204]; RANBP6 (IntAct) [PMID 26618866]; RANGAP1 (IntAct) [PMID 36012204]; RAP1B (IntAct) [PMID 36012204]; RAP2B (IntAct) [PMID 36012204]; RAP2C (IntAct) [PMID 29924966, 36012204]; RAPH1 (IntAct) [PMID 36012204]; RARS1 (IntAct/BioGRID) [PMID 26618866, 36012204]; RARS2 (IntAct) [PMID 36012204]; RASAL2 (IntAct) [PMID 36012204]; RASEF (IntAct/BioGRID) [PMID 26618866, 29924966].
CFTR interacts with RASL10B (IntAct) [PMID 35156780]; RAVER1 (IntAct) [PMID 31324722]; RBBP4 (IntAct/BioGRID) [PMID 26618866, 36012204]; RBBP7 (IntAct) [PMID 36012204]; RBFOX2 (IntAct) [PMID 36012204]; RBM10 (IntAct) [PMID 36012204]; RBM14 (IntAct) [PMID 29924966, 35156780, 36012204]; RBM15 (IntAct) [PMID 36012204]; RBM17 (IntAct) [PMID 36012204]; RBM25 (IntAct) [PMID 31324722, 36012204]; RBM28 (IntAct) [PMID 36012204]; RBM3 (IntAct) [PMID 36012204]; RBM39 (IntAct) [PMID 29924966, 31324722, 36012204]; RBM4 (IntAct) [PMID 36012204]; RBMS1 (IntAct) [PMID 36012204]; RBMS2 (IntAct) [PMID 31324722]; RBMX (IntAct) [PMID 31324722, 36012204]; RBX1 (IntAct) [PMID 36012204]; RCAN1 (IntAct) [PMID 26618866]; RCC1 (IntAct) [PMID 36012204]; RCC2 (IntAct) [PMID 29924966]; RCL1 (IntAct) [PMID 36012204]; RCN1 (IntAct/BioGRID) [PMID 17110338, 26618866, 36012204]; RCN2 (IntAct/BioGRID) [PMID 17110338, 26618866, 29924966, 36012204]; RDH11 (IntAct) [PMID 36012204].
CFTR interacts with RDH12 (IntAct) [PMID 35156780]; RDH13 (IntAct) [PMID 35156780]; RDH14 (IntAct) [PMID 36012204]; RDX (IntAct/BioGRID) [PMID 26618866, 31324722, 36012204]; RECQL (IntAct) [PMID 31324722]; REEP5 (IntAct) [PMID 36012204]; REL (IntAct) [PMID 36012204]; RELA (IntAct) [PMID 36012204]; RELCH (IntAct) [PMID 36012204]; REPS1 (IntAct/BioGRID) [PMID 17110338, 36012204]; RETREG2 (IntAct) [PMID 36012204]; RETSAT (IntAct) [PMID 36012204]; RFC2 (IntAct/BioGRID) [PMID 26618866, 36012204]; RFC3 (IntAct) [PMID 36012204]; RFC4 (IntAct) [PMID 26618866, 36012204]; RFC5 (IntAct/BioGRID) [PMID 26618866, 36012204]; RFT1 (IntAct) [PMID 36012204]; RFWD3 (IntAct) [PMID 35156780]; RGPD1 (BioGRID) [PMID 26618866]; RGPD2 (IntAct/BioGRID) [PMID 26618866]; RGPD4 (IntAct/BioGRID) [PMID 26618866]; RGS13 (IntAct) [PMID 35156780]; RGS19 (IntAct) [PMID 31324722]; RHEB (IntAct) [PMID 36012204]; RHOA (IntAct) [PMID 26618866, 36012204].
CFTR interacts with RHOB (IntAct) [PMID 36012204]; RHOC (IntAct) [PMID 26618866]; RHOG (IntAct) [PMID 36012204]; RHOT1 (BioGRID) [PMID 17110338]; RHOT2 (IntAct) [PMID 26618866, 36012204]; RHPN2 (IntAct) [PMID 26618866]; RIC8A (IntAct) [PMID 36012204]; RICTOR (IntAct) [PMID 26618866]; RIF1 (IntAct) [PMID 36012204]; RINT1 (IntAct) [PMID 36012204]; RIOK2 (IntAct) [PMID 36012204]; RIOK3 (IntAct) [PMID 26618866]; RIPK1 (IntAct) [PMID 36012204]; RLIG1 (IntAct) [PMID 36012204]; RMDN3 (IntAct) [PMID 36012204]; RND3 (IntAct) [PMID 35156780]; RNF121 (IntAct) [PMID 36012204]; RNF139 (IntAct) [PMID 35156780]; RNF185 (BioGRID) [PMID 24019521]; RNF2 (IntAct) [PMID 36012204]; RNF213 (IntAct) [PMID 26618866]; RNF214 (IntAct) [PMID 36012204]; RNF5 (IntAct/BioGRID/HPRD) [PMID 16901789, 19269966, 21594788, 26618866, 36012204]; RNH1 (IntAct/BioGRID) [PMID 26618866, 31324722, 36012204]; RNPEP (IntAct) [PMID 36012204].
CFTR interacts with RO60 (IntAct) [PMID 36012204]; ROBO1 (IntAct) [PMID 36012204]; ROBO2 (IntAct) [PMID 36012204]; ROCK1 (IntAct) [PMID 36012204]; ROCK2 (IntAct) [PMID 36012204]; RP2 (IntAct) [PMID 29924966, 36012204]; RP9 (IntAct) [PMID 29924966]; RPA2 (IntAct) [PMID 36012204]; RPA3 (IntAct) [PMID 36012204]; RPAP3 (IntAct) [PMID 36012204]; RPF2 (IntAct) [PMID 36012204]; RPIA (IntAct) [PMID 36012204]; RPL10 (IntAct/BioGRID) [PMID 26618866, 29924966]; RPL10A (IntAct/BioGRID) [PMID 26618866, 29924966, 36012204]; RPL11 (IntAct) [PMID 29924966, 36012204]; RPL12 (IntAct) [PMID 29924966, 36012204]; RPL13 (IntAct) [PMID 29924966, 36012204]; RPL13A (IntAct) [PMID 36012204]; RPL14 (IntAct/BioGRID) [PMID 26618866, 29924966, 36012204]; RPL15 (IntAct/BioGRID) [PMID 26618866, 29924966, 36012204]; RPL17 (IntAct) [PMID 29924966, 36012204]; RPL18 (IntAct) [PMID 29924966, 36012204]; RPL18A (IntAct) [PMID 29924966, 36012204]; RPL19 (IntAct) [PMID 29924966, 36012204]; RPL21 (IntAct/BioGRID) [PMID 26618866, 29924966, 36012204].
CFTR interacts with RPL23 (IntAct) [PMID 29924966, 36012204]; RPL23A (IntAct) [PMID 36012204]; RPL24 (IntAct/BioGRID) [PMID 26618866, 29924966, 36012204]; RPL27 (IntAct) [PMID 29924966, 36012204]; RPL27A (IntAct) [PMID 29924966, 36012204]; RPL28 (IntAct/BioGRID) [PMID 26618866, 29924966, 31324722, 36012204]; RPL29 (IntAct) [PMID 29924966, 31324722]; RPL3 (IntAct/BioGRID) [PMID 26618866, 29924966]; RPL30 (IntAct) [PMID 29924966, 36012204]; RPL31 (IntAct) [PMID 29924966, 36012204]; RPL32 (IntAct/BioGRID) [PMID 26618866, 29924966, 31324722, 36012204]; RPL34 (IntAct/BioGRID) [PMID 26618866, 29924966, 36012204]; RPL35 (IntAct) [PMID 29924966]; RPL35A (IntAct/BioGRID) [PMID 26618866, 36012204]; RPL36 (IntAct/BioGRID) [PMID 26618866, 29924966, 31324722]; RPL37A (IntAct/BioGRID) [PMID 26618866]; RPL38 (IntAct) [PMID 29924966, 36012204]; RPL4 (IntAct) [PMID 29924966, 36012204]; RPL5 (IntAct/BioGRID) [PMID 26618866, 36012204]; RPL6 (IntAct) [PMID 29924966, 36012204]; RPL7 (IntAct/BioGRID) [PMID 26618866, 29924966, 36012204]; RPL7A (IntAct) [PMID 29924966, 36012204]; RPL7L1 (IntAct) [PMID 36012204]; RPL8 (IntAct/BioGRID) [PMID 26618866, 29924966, 36012204]; RPL9 (IntAct) [PMID 29924966, 36012204].
CFTR interacts with RPL9P7 (IntAct) [PMID 29924966, 36012204]; RPL9P8 (IntAct) [PMID 29924966, 36012204]; RPLP0 (IntAct/BioGRID) [PMID 26618866, 29924966, 36012204]; RPLP1 (IntAct/BioGRID) [PMID 26618866, 29924966]; RPLP2 (IntAct/BioGRID) [PMID 26618866, 29924966, 36012204]; RPN1 (IntAct/BioGRID) [PMID 26618866, 29924966, 31324722, 36012204]; RPN2 (IntAct) [PMID 29924966, 36012204]; RPP30 (IntAct) [PMID 36012204]; RPRD1A (IntAct) [PMID 36012204]; RPRD1B (IntAct) [PMID 29924966, 36012204]; RPRD2 (IntAct) [PMID 36012204]; RPS10 (IntAct) [PMID 29924966, 31324722, 36012204]; RPS11 (IntAct) [PMID 29924966, 36012204]; RPS12 (IntAct/BioGRID) [PMID 26618866, 29924966, 36012204]; RPS13 (IntAct/BioGRID) [PMID 26618866, 29924966, 36012204]; RPS14 (IntAct) [PMID 29924966, 36012204]; RPS15 (IntAct/BioGRID) [PMID 26618866, 29924966, 31324722]; RPS15A (IntAct) [PMID 29924966, 36012204]; RPS16 (IntAct) [PMID 29924966, 36012204]; RPS17 (IntAct) [PMID 29924966, 36012204]; RPS18 (IntAct) [PMID 29924966, 36012204]; RPS19 (IntAct) [PMID 29924966, 36012204]; RPS19BP1 (IntAct) [PMID 31324722]; RPS2 (IntAct) [PMID 29924966, 36012204]; RPS20 (IntAct) [PMID 29924966, 36012204].
CFTR interacts with RPS21 (IntAct) [PMID 31324722]; RPS23 (IntAct) [PMID 29924966, 36012204]; RPS24 (IntAct) [PMID 31324722, 36012204]; RPS25 (IntAct) [PMID 29924966]; RPS26 (IntAct) [PMID 31324722, 36012204]; RPS27 (IntAct) [PMID 29924966]; RPS27A (IntAct/DIP/BioGRID) [PMID 17110338, 25406061, 31324722]; RPS28 (IntAct) [PMID 29924966]; RPS29 (IntAct) [PMID 29924966, 31324722]; RPS3 (IntAct) [PMID 29924966, 36012204]; RPS3A (IntAct) [PMID 29924966, 36012204]; RPS4X (IntAct) [PMID 29924966]; RPS5 (IntAct) [PMID 29924966]; RPS6 (IntAct) [PMID 29924966, 36012204]; RPS6KA1 (IntAct) [PMID 36012204]; RPS6KA3 (IntAct) [PMID 36012204]; RPS6KB2 (IntAct) [PMID 35156780]; RPS7 (IntAct) [PMID 36012204]; RPS8 (IntAct) [PMID 29924966, 36012204]; RPS9 (IntAct) [PMID 29924966, 36012204]; RPSA (IntAct) [PMID 29924966, 36012204]; RPUSD3 (IntAct) [PMID 36012204]; RRAGC (IntAct) [PMID 36012204]; RRAS (IntAct) [PMID 36012204]; RRAS2 (IntAct) [PMID 36012204].
CFTR interacts with RRBP1 (IntAct) [PMID 29924966, 31324722, 36012204]; RRM1 (IntAct) [PMID 36012204]; RRM2 (IntAct/BioGRID) [PMID 26618866]; RRP12 (IntAct) [PMID 36012204]; RRP1B (IntAct) [PMID 36012204]; RRP7A (IntAct) [PMID 36012204]; RRS1 (IntAct) [PMID 35156780]; RSAD1 (IntAct) [PMID 36012204]; RSL1D1 (IntAct) [PMID 36012204]; RTCA (IntAct) [PMID 36012204]; RTCB (IntAct) [PMID 36012204]; RTN1 (IntAct) [PMID 36012204]; RTN3 (IntAct) [PMID 36012204]; RTN4 (IntAct) [PMID 36012204]; RTRAF (IntAct/BioGRID) [PMID 26618866, 36012204]; RUFY1 (IntAct) [PMID 36012204]; RUFY3 (IntAct) [PMID 36012204]; RUVBL1 (IntAct/BioGRID) [PMID 26618866, 31324722, 36012204]; RUVBL2 (IntAct/BioGRID) [PMID 26618866, 31324722, 36012204]; RYK (IntAct/BioGRID) [PMID 17110338]; RYR2 (IntAct/BioGRID) [PMID 17110338]; RYR3 (BioGRID) [PMID 17110338]; S100A10 (IntAct) [PMID 29924966]; S100A11 (IntAct) [PMID 29924966]; S100A6 (IntAct) [PMID 29924966].
CFTR interacts with S100A7 (IntAct/BioGRID) [PMID 17110338, 29924966, 31324722]; S100A8 (IntAct/BioGRID) [PMID 26618866, 29924966, 31324722]; S100A9 (IntAct/BioGRID) [PMID 17110338, 26618866, 29924966, 31324722, 36012204]; SAAL1 (IntAct/BioGRID) [PMID 26618866]; SACM1L (IntAct/BioGRID) [PMID 26618866, 36012204]; SAE1 (IntAct/BioGRID) [PMID 26618866, 36012204]; SAFB (IntAct) [PMID 36012204]; SAFB2 (IntAct) [PMID 36012204]; SAMD3 (IntAct) [PMID 35156780]; SAMD4B (IntAct) [PMID 35156780]; SAMHD1 (IntAct/BioGRID) [PMID 26618866, 29924966, 36012204]; SAMM50 (IntAct) [PMID 36012204]; SAR1A (IntAct/BioGRID) [PMID 26618866, 36012204]; SAR1B (IntAct) [PMID 36012204]; SARAF (BioGRID) [PMID 17110338]; SAV1 (IntAct) [PMID 36012204]; SAXO4 (IntAct) [PMID 35156780]; SBDS (IntAct) [PMID 36012204]; SBSN (IntAct) [PMID 29924966]; SCAMP1 (IntAct) [PMID 35156780, 36012204]; SCAMP2 (IntAct/BioGRID) [PMID 26618866, 36012204]; SCAMP3 (IntAct) [PMID 36012204]; SCAMP4 (IntAct) [PMID 36012204]; SCARB1 (IntAct) [PMID 36012204]; SCARF2 (IntAct) [PMID 36012204].
CFTR interacts with SCD (IntAct) [PMID 36012204]; SCFD1 (IntAct) [PMID 26618866, 36012204]; SCFD2 (IntAct) [PMID 36012204]; SCML2 (IntAct) [PMID 36012204]; SCN2B (IntAct) [PMID 35156780]; SCRIB (IntAct/BioGRID) [PMID 26618866, 36012204]; SCYL1 (IntAct) [PMID 36012204]; SCYL2 (IntAct) [PMID 36012204]; SDC4 (IntAct) [PMID 29924966]; SDCBP (IntAct) [PMID 36012204]; SDHA (IntAct/BioGRID) [PMID 26618866, 29924966, 31324722, 35156780]; SDK2 (IntAct) [PMID 36012204]; SDR39U1 (IntAct) [PMID 36012204]; SDR9C7 (IntAct) [PMID 35156780]; SEC11A (IntAct) [PMID 36012204]; SEC11C (IntAct) [PMID 36012204]; SEC13 (IntAct) [PMID 31324722]; SEC16A (IntAct/BioGRID) [PMID 26618866, 31324722, 36012204]; SEC22A (IntAct) [PMID 26618866]; SEC22B (IntAct) [PMID 26618866, 36012204]; SEC22C (IntAct) [PMID 35156780]; SEC23A (IntAct/BioGRID) [PMID 26618866, 36012204]; SEC23B (IntAct/BioGRID) [PMID 26618866, 36012204]; SEC23IP (IntAct) [PMID 36012204]; SEC24A (IntAct) [PMID 36012204].
CFTR interacts with SEC24B (IntAct) [PMID 36012204]; SEC24C (IntAct/BioGRID) [PMID 26618866, 36012204]; SEC24D (IntAct) [PMID 36012204]; SEC31A (IntAct) [PMID 36012204]; SEC61A1 (IntAct/BioGRID) [PMID 17110338, 26618866, 29924966, 36012204]; SEC61A2 (IntAct/BioGRID) [PMID 17110338, 26618866]; SEC61B (IntAct) [PMID 36012204]; SEC63 (IntAct) [PMID 36012204]; SEL1L (IntAct) [PMID 26618866]; SELENOK (IntAct) [PMID 36012204]; SELENOS (IntAct/BioGRID) [PMID 29555962, 36012204]; SEMA3E (IntAct) [PMID 35156780]; SEMA4C (IntAct) [PMID 36012204]; SENP1 (IntAct) [PMID 36012204]; SENP3 (IntAct) [PMID 36012204]; SENP5 (IntAct) [PMID 36012204]; SEPTIN11 (IntAct/BioGRID) [PMID 17110338, 31324722, 36012204]; SEPTIN2 (IntAct) [PMID 36012204]; SEPTIN6 (BioGRID) [PMID 17110338]; SEPTIN7 (IntAct/BioGRID) [PMID 26618866, 36012204]; SEPTIN9 (IntAct/BioGRID) [PMID 17110338, 36012204]; SERAC1 (IntAct) [PMID 35156780]; SERBP1 (IntAct) [PMID 29924966, 36012204]; SERPINA1 (IntAct/BioGRID) [PMID 26618866]; SERPINA3 (IntAct) [PMID 35156780].
CFTR interacts with SERPINA4 (IntAct) [PMID 35156780]; SERPINB10 (IntAct) [PMID 35156780]; SERPINB12 (IntAct/BioGRID) [PMID 26618866]; SERPINB3 (IntAct) [PMID 31324722, 36012204]; SERPINC1 (IntAct/BioGRID) [PMID 26618866]; SERPIND1 (IntAct/BioGRID) [PMID 17110338, 35156780]; SERPINE1 (IntAct) [PMID 29924966, 31324722]; SERPINH1 (IntAct/BioGRID) [PMID 26618866, 29924966, 31324722, 36012204]; SESN2 (IntAct) [PMID 36012204]; SET (IntAct) [PMID 29924966]; SF1 (IntAct) [PMID 36012204]; SF3A1 (IntAct) [PMID 36012204]; SF3A3 (IntAct) [PMID 36012204]; SF3B1 (IntAct) [PMID 31324722, 36012204]; SF3B2 (IntAct/BioGRID) [PMID 26618866]; SF3B3 (IntAct) [PMID 29924966, 31324722, 36012204]; SFN (IntAct/BioGRID) [PMID 26618866, 29924966]; SFPQ (IntAct) [PMID 29924966, 31324722, 36012204]; SFXN1 (IntAct/BioGRID) [PMID 26618866, 36012204]; SFXN2 (IntAct) [PMID 36012204]; SFXN3 (IntAct/BioGRID) [PMID 17110338, 26618866]; SFXN4 (IntAct) [PMID 36012204]; SGPL1 (IntAct) [PMID 36012204]; SGTA (IntAct) [PMID 36012204]; SH3BGRL2 (IntAct/BioGRID) [PMID 17110338].
CFTR interacts with SH3BP4 (IntAct) [PMID 35156780, 36012204]; SH3GL1 (IntAct) [PMID 36012204]; SH3GLB1 (IntAct) [PMID 36012204]; SH3GLB2 (IntAct) [PMID 36012204]; SH3PXD2B (IntAct) [PMID 36012204]; SHC1 (IntAct) [PMID 35156780, 36012204]; SHMT2 (IntAct) [PMID 26618866, 29924966, 36012204]; SHROOM3 (IntAct) [PMID 31324722]; SHTN1 (IntAct) [PMID 36012204]; SIGMAR1 (IntAct/BioGRID) [PMID 17110338, 26618866, 36012204]; SIN3A (IntAct) [PMID 36012204]; SIPA1L1 (IntAct) [PMID 31324722, 36012204]; SIPA1L3 (IntAct) [PMID 31324722]; SKIC8 (IntAct/BioGRID) [PMID 26618866]; SKP1 (IntAct/BioGRID) [PMID 26618866, 29924966]; SLAIN1 (IntAct) [PMID 36012204]; SLC10A1 (IntAct) [PMID 35156780]; SLC10A6 (IntAct) [PMID 35156780]; SLC12A2 (IntAct) [PMID 36012204]; SLC12A6 (IntAct) [PMID 36012204]; SLC12A7 (IntAct) [PMID 36012204]; SLC14A1 (IntAct) [PMID 35156780]; SLC16A1 (IntAct/BioGRID) [PMID 26618866, 36012204]; SLC16A3 (IntAct) [PMID 26618866]; SLC19A1 (IntAct) [PMID 36012204].
CFTR interacts with SLC1A3 (IntAct) [PMID 36012204]; SLC1A4 (IntAct) [PMID 36012204]; SLC1A5 (IntAct) [PMID 36012204]; SLC20A1 (IntAct) [PMID 36012204]; SLC20A2 (IntAct) [PMID 36012204]; SLC25A1 (IntAct) [PMID 26618866, 31324722, 36012204]; SLC25A10 (IntAct/BioGRID) [PMID 26618866, 29924966, 36012204]; SLC25A11 (IntAct/BioGRID) [PMID 26618866, 29924966, 36012204]; SLC25A12 (IntAct/BioGRID) [PMID 26618866, 36012204]; SLC25A13 (IntAct/BioGRID) [PMID 26618866, 36012204]; SLC25A15 (IntAct) [PMID 36012204]; SLC25A19 (IntAct) [PMID 36012204]; SLC25A20 (IntAct) [PMID 36012204]; SLC25A22 (IntAct) [PMID 26618866, 36012204]; SLC25A24 (IntAct/BioGRID) [PMID 26618866, 36012204]; SLC25A3 (IntAct/BioGRID) [PMID 26618866, 31324722, 36012204]; SLC25A31 (IntAct/BioGRID) [PMID 26618866]; SLC25A4 (IntAct) [PMID 36012204]; SLC25A40 (IntAct) [PMID 26618866]; SLC25A5 (IntAct) [PMID 29924966, 36012204]; SLC25A6 (IntAct) [PMID 31324722, 36012204]; SLC26A11 (IntAct) [PMID 35156780]; SLC26A2 (IntAct) [PMID 36012204]; SLC26A8 (IntAct) [PMID 22121115]; SLC26A9 (IntAct) [PMID 28360110].
CFTR interacts with SLC27A3 (IntAct) [PMID 26618866]; SLC27A4 (IntAct) [PMID 26618866, 36012204]; SLC27A6 (IntAct) [PMID 31324722]; SLC2A1 (IntAct) [PMID 31324722, 36012204]; SLC30A1 (IntAct) [PMID 36012204]; SLC30A7 (IntAct) [PMID 26618866]; SLC33A1 (IntAct) [PMID 35156780, 36012204]; SLC35B4 (IntAct) [PMID 35156780]; SLC35E1 (IntAct) [PMID 26618866]; SLC38A1 (IntAct) [PMID 36012204]; SLC38A2 (IntAct) [PMID 36012204]; SLC38A7 (IntAct) [PMID 35156780]; SLC39A10 (IntAct) [PMID 36012204]; SLC39A14 (IntAct) [PMID 26618866, 36012204]; SLC39A6 (IntAct) [PMID 36012204]; SLC3A2 (IntAct) [PMID 36012204]; SLC43A1 (IntAct) [PMID 36012204]; SLC44A5 (IntAct) [PMID 35156780]; SLC4A2 (IntAct) [PMID 36012204]; SLC4A7 (IntAct/BioGRID/HPRD) [PMID 12403779, 36012204]; SLC4A8 (HPRD) [PMID 12403779]; SLC5A6 (IntAct) [PMID 36012204]; SLC66A1LP (IntAct) [PMID 35156780]; SLC6A15 (IntAct) [PMID 36012204]; SLC6A6 (IntAct) [PMID 36012204].